Organism: Caenorhabditis elegans
Source: WormEnrichr library Coexpression Predicted GO Biological Process 2018
Set type: genes predicted for the term from their co-expression with genes already linked to it

Genes (196):
spd-2, lem-4, mcd-1, meg-4, top-2, usip-1, snf-6, F26F2.7, mcm-4, phf-10, hcf-1, rnr-1, crml-1, glp-1, thoc-1, cmtr-1, cye-1, npp-5, emb-5, lex-1, wrn-1, npp-9, mus-101, rict-1, npp-6,
cand-1, ddx-17, cdt-2, cpsf-1, npp-10, K12D12.5, gla-3, apc-17, zwl-1, rpn-2, zif-1, npp-7, mlst-8, xpd-1, ani-1, unc-71, ced-3, parg-1, htp-3, cdk-2, trr-1, nasp-2, cgh-1, mre-11, nos-1,
wee-1.3, spt-16, snrp-200, gon-4, capg-1, ufd-3, ama-1, pgap-1, lin-13, cyk-4, hcp-4, sep-1, pold-1, efl-1, mdt-17, mut-7, dog-1, nmy-2, tbcd-1, dna-2, dpy-28, usp28, apc-1, pig-1, aspm-1,
meg-1, zen-4, meg-2, rpn-1, ntl-2.2, cku-70, sftb-1, ints-1, hrde-1, efa-6, ubr-5, pole-1, sin-3, imb-2, spr-5, gex-3, npp-15, ima-2, ima-1, plk-1, uba-1, him-17, par-4, tim-1, psme-4,
scc-3, hcp-1, mcm-7, him-1, wve-1, npp-21, czw-1, ect-2, taf-6.2, prp-8, ifet-1, orc-1, rrf-3, dagl-2, rga-3, clk-2, lat-1, spt-5, mrp-4, smc-4, ubq-1, msh-2, nfi-1, bmk-1, cept-2,
lin-5, sinh-1, mtr-4, smgl-2, spd-5, vps-15, srgp-1, mel-28, let-711, hat-1, drp-1, imb-3, rga-4, ergo-1, npp-14, lin-36, tpp-2, ints-2, T16G12.6, rod-1, npp-3, patr-1, F25G6.9, rcor-1, atm-1,
met-2, clh-5, sur-2, isw-1, gon-14, math-33, tra-2, msh-6, hmp-2, Y57A10A.31, hcp-2, mat-1, mtm-3, xpo-1, let-765, unc-40, hsr-9, cpb-3, apr-1, nos-3, tlk-1, pam-1, scc-2, gld-3, eri-1,
mep-1, zyg-12, rgr-1, icp-1, hda-1, klp-19, exos-4.2, par-3, dsh-2, hira-1, npp-11, pash-1, gld-4, uba-2, npp-8, tbck-1, ulp-2, kin-4, mes-4, scc-1, zyg-9

Set: nuclear envelope organization (GO:0006998)
